# future prosencephalon

Organism: Mus musculus
Source: Alliance of Genome Resources curated wild-type expression
Aspect: anatomical structure

Genes expressed here (188):
- Adh7: (TS12, RNA in situ) PMID:8621625; (TS13, RNA in situ) PMID:8621625
- Apcdd1: (TS13, RNA in situ) PMID:15465500
- Arhgef16: (TS13, RNA in situ) PMID:14613977
- Arid1b: (TS13, RNA in situ) PMID:21647563
- Arl4a: (TS13, RNA in situ) PMID:10980193
- Arx: (TS12, RNA in situ) PMID:11971879
- Aspm: (TS13, RNA in situ) PMID:16798874
- Atf4: (TS12, RNA in situ) PMID:11025215
- Barhl2: (TS13, RNA in situ) PMID:27887593
- Bhlhe41 (basic helix-loop-helix family, member e41): (TS13, RNA in situ) PMID:12175508
- Bmp2 (bone morphogenetic protein 2): (TS13, RNA in situ) PMID:19393343
- Bmp4: (TS13, RNA in situ) PMID:9187146; (TS13, RNA in situ) PMID:19393343; 1 more
- Bmp5: (TS13, RNA in situ) PMID:9187146
- Bmp7: (TS13, RNA in situ) PMID:19393343
- Bmpr1a: (TS13, RNA in situ) PMID:19393343
- Bmpr1b: (TS13, RNA in situ) PMID:19393343
- Bmpr2 (bone morphogenetic protein receptor type 2): (TS13, RNA in situ) PMID:19393343
- Carm1: (TS13, RNA in situ) PMID:11713257
- Ccnd1: (TS12, RNA in situ) PMID:9603423
- Ccnd2: (TS13, RNA in situ) PMID:9603423; (TS12, RNA in situ) PMID:9603423
- Cdh4: (TS13, RNA in situ) PMID:10477297
- Cdh6: (TS12, RNA in situ) PMID:10694429; (TS12, RNA in situ) PMID:9126293
- Cdk12: (TS13, RNA in situ) PMID:24999027
- Cdk13: (TS13, RNA in situ) PMID:24999027
- Cfdp1: (TS12, RNA in situ) PMID:10415329
- Chrdl1: (TS13, RNA in situ) PMID:11118896
- Col2a1: (TS13, RNA in situ) PMID:9119111
- Crabp2: (TS13, RNA in situ) PMID:1333403; (TS13, RNA in situ) PMID:8075432; 1 more
- Dach1: (TS13, RNA in situ) PMID:9915577
- Ddah1: (TS13, RNA in situ) PMID:19757398
- Dkk1: (TS13, RNA in situ) PMID:17127040; (TS13, RNA in situ) PMID:17481602; 2 more
- Dlg1: (TS13, knock-in reporter) PMID:11238884
- Dll1: (TS13, RNA in situ) PMID:34698766; (TS13, RNA in situ) PMID:9272948; 1 more
- Dlx5: (TS13, RNA in situ) PMID:10433912; (TS13, RNA in situ) PMID:12810586
- Dmbx1 (diencephalon/mesencephalon homeobox 1): (TS13, RNA in situ) PMID:12175515
- Dnmt1: (TS13, RNA in situ) PMID:17931718
- Dusp6 (dual specificity phosphatase 6): (TS12, RNA in situ) PMID:12128234
- Efna5: (TS12, RNA in situ) PMID:8903354
- Efnb2: (TS13, RNA in situ) PMID:7651410
- Efnb3: (TS13, RNA in situ) PMID:8808709
- Eftud2: (TS13, RNA in situ) PMID:31276534
- Emb: (TS13, RNA in situ) PMID:14613977
- Emx2: (TS13, RNA in situ) PMID:10079223; (TS13, RNA in situ) PMID:10409502; 8 more
- En1: (TS12, immunohistochemistry) PMID:1680044
- En2: (TS12, immunohistochemistry) PMID:1680044
- Epha4: (TS13, RNA in situ) PMID:7522971
- Epha7: (TS13, RNA in situ) PMID:8806819
- Ephb2: (TS13, RNA in situ) PMID:7947319
- Ephb3: (TS13, RNA in situ) PMID:7947319; (TS12, RNA in situ) PMID:7947319
- Etv5: (TS12, RNA in situ) PMID:11578874
- Fat1: (TS13, RNA in situ) PMID:10741417
- Fezf2: (TS13, RNA in situ) PMID:15188439
- Fgf15: (TS13, RNA in situ) PMID:12361972
- Fgf8: (TS13, RT-PCR) PMID:9013630; (TS13, RNA in situ) PMID:16284942; 10 more
- Fgfbp3: (TS13, RNA in situ) PMID:18973680
- Fgfr1: (TS12, RNA in situ) PMID:1321062; (TS13, RNA in situ) PMID:1321062
- Fgfr3: (TS12, RNA in situ) PMID:14602678; (TS13, RNA in situ) PMID:12361972
- Fjx1: (TS13, RNA in situ) PMID:10072791
- Foxa1: (TS13, RNA in situ) PMID:8187630
- Foxa2: (TS12, immunohistochemistry) PMID:9226455; (TS12, immunohistochemistry) PMID:9493826; 5 more
- Foxb2 (forkhead box B2): (TS13, RNA in situ) PMID:8861101
- Foxd4: (TS13, RNA in situ) PMID:8530406
- Foxg1: (TS13, RNA in situ) PMID:11820816; (TS13, RNA in situ) PMID:17107664; 8 more
- Frzb: (TS13, RNA in situ) PMID:9671940; (TS13, RNA in situ) PMID:9118218
- Fzd5: (TS13, RNA in situ) PMID:10559494
- Fzd8: (TS13, RNA in situ) PMID:10559494
- Gas1: (TS13, immunohistochemistry) PMID:34698766; (TS12, RNA in situ) PMID:11231094
- Gbx2: (TS13, RNA in situ) PMID:16651541
- Gja1: (TS13, RNA in situ) PMID:14729836; (TS13, RNA in situ) PMID:9144923
- Gli1: (TS13, RNA in situ) PMID:9118802; (TS13, RNA in situ) PMID:34698766; 1 more
- Gli2: (TS13, RNA in situ) PMID:8150204
- Gli3: (TS13, RNA in situ) PMID:8150204
- Glis3: (TS13, RNA in situ) PMID:14500813
- Gpc4: (TS13, RNA in situ) PMID:15830372; (TS13, RNA in situ) PMID:17107664; 2 more
- Grem1 (gremlin 1, DAN family BMP antagonist): (TS13, RNA in situ) PMID:10208746
- Gsc: (TS12, RNA in situ) PMID:9226455; (TS13, RNA in situ) PMID:9226455; 1 more
- Gtf2ird1: (TS13, RNA in situ) PMID:10861001; (TS13, immunohistochemistry) PMID:12971990
- Hes1: (TS12, RNA in situ) PMID:8892234
- Hes5 (hes family bHLH transcription factor 5): (TS13, RNA in situ) PMID:34698766
- Hes6 (hairy and enhancer of split 6): (TS13, RNA in situ) PMID:10851137
- Hesx1: (TS12, RNA in situ) PMID:11291863; (TS12, RNA in situ) PMID:17127040; 10 more
- Ift57: (TS13, RNA in situ) PMID:17027958
- Irx3: (TS13, RNA in situ) PMID:14651936
- Itga4: (TS13, RNA in situ) PMID:11118892
- Kdm5b: (TS13, RNA in situ) PMID:14613977
- Kdr: (TS12, RNA in situ) PMID:10473142
- Kmt2c: (TS12, RNA in situ) PMID:16459028
- Lhx5: (TS12, RNA in situ) PMID:9022063; (TS13, RNA in situ) PMID:34272393; 1 more
- Limk1: (TS13, RNA in situ) PMID:8541208; (TS12, RNA in situ) PMID:8541208
- Lonp2: (TS13, RNA in situ) PMID:17931718
- Lpar1 (lysophosphatidic acid receptor 1): (TS13, RNA in situ) PMID:18924241
- Lpar2: (TS13, RNA in situ) PMID:18924241
- Lpar4: (TS13, RNA in situ) PMID:18924241
- Lpar5: (TS13, RNA in situ) PMID:18924241
- Lrrtm3: (TS12, RNA in situ) PMID:16860615
- Mafg: (TS12, RNA in situ) PMID:11025215
- Mapk1: (TS13, immunohistochemistry) PMID:12925581
- Mapk3: (TS13, immunohistochemistry) PMID:12925581
- Med28: (TS13, RNA in situ) PMID:26445504
- Mif: (TS13, RNA in situ) PMID:10473131
- Msx1: (TS13, knock-in reporter) PMID:9256350
- mt-Rnr2: (TS12, RT-PCR) PMID:9685670
- Mtcl1: (TS13, RNA in situ) PMID:14613977
- Mtf2: (TS13, RNA in situ) PMID:17266133
- Ncam1: (TS13, immunohistochemistry) PMID:8176756; (TS13, immunohistochemistry) PMID:1821845
- Nck2 (non-catalytic region of tyrosine kinase adaptor protein 2): (TS13, knock-in reporter) PMID:12808099
- Neurog2: (TS13, RNA in situ) PMID:9539122
- Nkx2-1: (TS12, RNA in situ) PMID:9226442; (TS13, RNA in situ) PMID:10079223; 2 more
- Nkx2-2: (TS12, RNA in situ) PMID:9545546; (TS13, RNA in situ) PMID:8575293; 1 more
- Nkx2-9: (TS12, RNA in situ) PMID:9545546; (TS13, RNA in situ) PMID:9545546
- Nnat: (TS13, RNA in situ) PMID:14613977
- Nog: (TS13, RNA in situ) PMID:19393343
- Notch1: (TS13, RNA in situ) PMID:34698766
- Nsa2: (TS13, RNA in situ) PMID:14613977
- Nuak1: (TS13, RNA in situ) PMID:16715502
- Nuak2: (TS13, RNA in situ) PMID:16715502
- Olfm1: (TS12, RNA in situ) PMID:12385760; (TS12, RNA in situ) PMID:14613977
- Olig2: (TS13, RNA in situ) PMID:15652703
- Otx1: (TS13, RNA in situ) PMID:8575293; (TS13, RNA in situ) PMID:1353865; 4 more
- Otx2: (TS12, RNA in situ) PMID:10518499; (TS12, RNA in situ) PMID:9466889; 27 more
- Patz1: (TS13, RNA in situ) PMID:22886576
- Pax2: (TS13, RNA in situ) PMID:8626038; (TS13, RNA in situ) PMID:14651936; 4 more
- Pax6: (TS12, immunohistochemistry) PMID:10694429; (TS13, RNA in situ) PMID:8069909; 14 more
- Pax7: (TS13, RNA in situ) PMID:1982921
- Pcsk1n (proprotein convertase subtilisin/kexin type 1 inhibitor): (TS13, RNA in situ) PMID:18973680
- Pgap1: (TS13, RNA in situ) PMID:19593386
- Plod1: (TS13, RNA in situ) PMID:16996725
- Plod2: (TS13, RNA in situ) PMID:16996725
- Plod3 (procollagen-lysine, 2-oxoglutarate 5-dioxygenase 3): (TS13, RNA in situ) PMID:16996725
- Prkag2: (TS13, RNA in situ) PMID:22683324
- Prom1: (TS13, immunohistochemistry) PMID:17283184
- Prtg (protogenin): (TS13, RNA in situ) PMID:16881056
- Ptprz1: (TS13, knock-in reporter) PMID:9655611
- Ran: (TS12, RNA in situ) PMID:11900983; (TS13, RNA in situ) PMID:11900983
- Rara (retinoic acid receptor, alpha): (TS13, RNA in situ) PMID:1849812
- Raver2 (ribonucleoprotein, PTB-binding 2): (TS13, RNA in situ) PMID:16051233
- Rax: (TS13, immunohistochemistry) PMID:27212025; (TS12, RNA in situ) PMID:10882526; 1 more
- Rbp1: (TS13, RNA in situ) PMID:1849812
- Rdh5: (TS13, RNA in situ) PMID:9539749
- Rflnb (refilin B): (TS12, RNA in situ) PMID:15661651; (TS13, RNA in situ) PMID:15661651
- Robo3: (TS13, RNA in situ) PMID:14678835; (TS13, RNA in situ) PMID:20941780
- Ror2: (TS13, RNA in situ) PMID:11429290
- Rttn: (TS13, knock-in reporter) PMID:11900971
- Safb: (TS13, RNA in situ) PMID:17931718
- Sall4 (spalt like transcription factor 4): (TS13, RNA in situ) PMID:30401915
- Scube1: (TS12, RNA in situ) PMID:11087664; (TS13, RNA in situ) PMID:11087664
- Scube2: (TS13, RNA in situ) PMID:11287194; (TS12, RNA in situ) PMID:11287194
- Sfrp1: (TS13, RNA in situ) PMID:9739103
- Sfrp2: (TS12, RNA in situ) PMID:9739103
- Sfrp5: (TS13, RNA in situ) PMID:12972006
- Shh: (TS12, RNA in situ) PMID:9545546; (TS13, immunohistochemistry) PMID:27212025; 15 more
- Shisa2: (TS13, RNA in situ) PMID:16773659; (TS12, RNA in situ) PMID:16773659; 1 more
- Sim2: (TS12, RNA in situ) PMID:8812055; (TS12, RNA in situ) PMID:8661114; 3 more
- Six3: (TS13, RNA in situ) PMID:17084678; (TS13, RNA in situ) PMID:11748135; 19 more
- Six3os1: (TS13, RNA in situ) PMID:17084678
- Six6: (TS13, RNA in situ) PMID:10381579
- Slit2: (TS13, RNA in situ) PMID:10433822
- Smad2: (TS13, immunohistochemistry) PMID:12799085
- Snai1: (TS13, RNA in situ) PMID:15155580
- Sox1: (TS13, immunohistochemistry) PMID:38388531
- Sox2: (TS13, RNA in situ) PMID:14651936; (TS13, RNA in situ) PMID:21185279
- Sox9: (TS13, RNA in situ) PMID:9119111
- Sp5: (TS12, RNA in situ) PMID:11231070; (TS13, RNA in situ) PMID:11231070
- Spred2 (sprouty-related EVH1 domain containing 2): (TS12, RNA in situ) PMID:20882678; (TS12, knock-in reporter) PMID:20882678; 1 more
- Spry1: (TS12, RNA in situ) PMID:10498682
- Spry2 (sprouty RTK signaling antagonist 2): (TS12, RNA in situ) PMID:10498682
- Spry4: (TS12, RNA in situ) PMID:10498682
- Srfbp1: (TS13, RNA in situ) PMID:17931718
- Suz12: (TS13, RNA in situ) PMID:24711647
- Tcof1: (TS13, RNA in situ) PMID:9158147
- Tenm3: (TS13, RNA in situ) PMID:12915301
- Tenm4: (TS13, RNA in situ) PMID:12915301
- Tfap2a: (TS13, RNA in situ) PMID:8622765
- Tle4: (TS12, RNA in situ) PMID:8892234
- Tmsb4x: (TS13, RNA in situ) PMID:18973680
- Vax1: (TS12, RNA in situ) PMID:9636075
- Wfdc2: (TS13, RNA in situ) PMID:18973680
- Wnt3a: (TS13, RNA in situ) PMID:8275860
- Wnt7b: (TS13, RNA in situ) PMID:8275860
- Wnt8b: (TS13, RNA in situ) PMID:21219900; (TS12, RNA in situ) PMID:21219900
- Ywhae: (TS13, RNA in situ) PMID:14613977
- Zbtb16: (TS13, RNA in situ) PMID:7892256
- Zeb1 (zinc finger E-box binding homeobox 1): (TS13, knock-in reporter) PMID:16598713
- Zfp335: (TS13, knock-in reporter) PMID:23178126
- Zfp423: (TS13, RNA in situ) PMID:15048087
- Zfp462 (zinc finger protein 462): (TS13, RNA in situ) PMID:17207666
- Zfp503: (TS13, RNA in situ) PMID:21945624
- Zfp592: (TS13, RNA in situ) PMID:17931718

Further genes annotated to more specific terms (19):
- Chst15 (carbohydrate sulfotransferase 15)
- Cnot1 (CCR4-NOT transcription complex, subunit 1)
- Dmrt3 (doublesex and mab-3 related transcription factor 3)
- Frat1 (frequently rearranged in advanced T cell lymphomas)
- Gpr161 (G protein-coupled receptor 161)
- Hsd17b12 (hydroxysteroid (17-beta) dehydrogenase 12)
- Kctd11 (potassium channel tetramerisation domain containing 11)
- Lefty1 (left right determination factor 1)
- Lefty2 (left-right determination factor 2)
- Pecam1 (platelet/endothelial cell adhesion molecule 1)
- Sall1 (spalt like transcription factor 1)
- Sfn (stratifin)
- Smad1 (SMAD family member 1)
- Smad5 (SMAD family member 5)
- Smad9 (SMAD family member 9)
- Sox10 (SRY (sex determining region Y)-box 10)
- Tcf12 (transcription factor 12)
- Tgfb2 (transforming growth factor, beta 2)
- Tsc22d1 (TSC22 domain family, member 1)

Identifier: EMAPA:16144
Parent terms: part of future brain
Child terms with annotated genes: future prosencephalon floor plate (12); future prosencephalon neural fold (28)
